GO term: ketone body biosynthetic process
Species: Dictyostelium discoideum
Database: Gene Ontology annotations
Description: The chemical reactions and pathways resulting in the formation of ketone bodies, any one of the three substances: acetoacetate, D-3-hydroxybutyrate (beta-hydroxybutyrate) or acetone. Biosynthesis involves the formation of hydroxymethylglutaryl-CoA, which is cleaved to acetate and acetyl-CoA.
Identifier: GO:0046951
Synonyms: ketogenesis; ketone body anabolism; ketone body biosynthesis; ketone body formation; ketone body synthesis
Parent terms: is a small molecule biosynthetic process; is a fatty acid derivative biosynthetic process
Aspect: biological process
Evidence codes: IBA biological aspect of ancestor

Genes annotated directly (1):
- hmgL (hydroxymethylglutaryl-CoA lyase): involved in, IBA
